gsk3a
Homo sapiens, Harmonizome dataset GeneRIF Biological Term Annotations

glycogen synthase kinase 3 alpha. This gene encodes a multifunctional Ser/Thr protein kinase that is implicated in the control of several regulatory proteins including glycogen synthase, and transcription factors, such as JUN. It also plays a role in the WNT and PI3K signaling pathways, as well as regulates the production of beta-amyloid peptides associated with Alzheimer's disease. [provided by RefSeq, Oct 2011] (NCBI Entrez Gene Database, 2931)

Set type: biological term
Association: gene-biological term associations from literature-supported statements describing functions of genes
Measurement: association by literature curation

Genes (5):
PIK3CG DEAF1 GSK3A MTOR GSK3B
